Organism: Homo sapiens
Source: Harmonizome dataset GeneRIF Biological Term Annotations
Set type: biological term
Association: gene-biological term associations from literature-supported statements describing functions of genes
Measurement: association by literature curation

Genes (534):
ACT, ACTN4, ADAM17, ADAM8, ADM, AFAP1L2, AFDN, AGAP2, AGER, AHR, AKT1, ALCAM, AMBP, ANGPT2, ANXA2, APC, APOE, AR, ARID1A, ARL2BP, ARTN, ATP6V0A1, ATP6V0A4, AURKA, AXL,
BAG3, BAMBI, BAX, BCAR1, BCL2, BCO1, BIRC5, BIRC7, BMAL1, BMAL2, BMI1, BMP2, BMP4, BMP7, BRAF, BRCA1, BSG, BTG2, CADM1, CADM4, CALD1, CAPG, CAPN2, CASP3, CASP8,
CBL, CBX1, CCL2, CCL5, CCN1, CCN2, CCN5, CCN6, CCNA1, CCND1, CCND2, CCNE1, CCR2, CCR5, CD151, CD24, CD274, CD276, CD44, CD55, CD82, CD9, CDC42, CDH1, CDH2,
CDH3, CDK2AP1, CDKN1A, CDKN1B, CDKN2A, CDX2, CEACAM1, CEACAM6, CEBPB, CEMIP, CFL1, CHD1, CHI3L1, CHST10, CIP2A, CLDN1, CLDN11, CLDN2, CLDN4, CLU, COL1A1, COPS5, CREB1, CRIPTO, CRK,
CRMP1, CSPG4, CST3, CTNNB1, CTNND1, CTSB, CTSD, CTSK, CTSL, CTTN, CXCL1, CXCL10, CXCL12, CXCL2, CXCL8, CXCR4, CYP19A1, DCN, DDR1, DDR2, DDX17, DDX5, DIAPH1, DKK1, DKK3,
DLGAP5, DLL1, DNM2, DPEP1, DPP4, DPT, DSTN, E2F1, EBAG9, ECE1, EDNRA, EFEMP1, EGF, EGFR, EGR1, EIF3H, EIF4EBP1, EIF6, ELAVL1, ENG, ENO1, ENPP2, ENTPD5, EPAS1, EPCAM,
EPHA2, EPHB2, EPHB6, EPO, EPOR, ERBB2, ERCC1, ESR1, ESR2, ETS1, ETS2, ETV5, EZH2, EZR, F3, FABP1, FABP3, FABP5, FAP, FAS, FASLG, FCRL1, FGF2, FGFR2, FGFR4,
FHL1, FKBP5, FLT4, FMNL2, FN1, FNBP1L, FOLH1, FOXF1, FOXM1, FOXO3, FRAT1, FRK, FSCN1, FTH1, FZD4, G3BP1, GAD1, GATA3, GBP1, GDF15, GDF2, GDF9, GLI1, GLI2, GNRH1,
GOLM1, GPM6B, GRB2, GRP, GSK3B, HGF, HIF1A, HLA-G, HMGA1, HMGA2, HMGB1, HOTAIR, HOXB13, HOXC8, HPSE, HPSE2, HRAS, HSP90AA2P, HSP90B1, HSPA9, ICAM1, IDO1, IER2, IFITM1, IGF1,
IGF2, IGF2BP1, IGFBP2, IKBKB, IL11, IL17A, IL18, IL1A, IL33, IL6, ILK, INHBA, INSL3, IQGAP1, IRF3, IRF8, ITGA2, ITGA3, ITGAV, ITGB1, ITGB1BP1, ITGB3, ITGB8, JAK3, JST,
JUN, JUNB, KCNN4, KDM5B, KHDRBS1, KLK10, KLK13, KLK8, KPNA2, KRT18, KRT19, L1CAM, LAMA3, LAMB3, LAMC2, LAPTM4B, LCN2, LCP1, LDHB, LEP, LGALS1, LGALS3, LGI1, LGMN, LGR4,
LIMK1, LIMK2, LIN28A, LMO4, LOX, LOXL2, LTB4R2, LUM, MACROD1, MAD2L1, MAGEA12, MAP2, MAP3K7, MAPK1, MAPK3, MAPK6, MAPK8, MARCKS, MCAM, MDK, MDM2, MED19, MET, MGAT5B, MIR101-1,
MIR10A, MIR10B, MIR125B1, MIR139, MIR145, MIR148A, MIR16-1, MIR16-2, MIR191, MIR21, MIR214, MIR218-1, MIR27A, MIR29C, MIR301B, MIR30A, MIR335, MIR34A, MIR491, MIR9-2, MITF, MKI67, MME, MMP1, MMP10,
MMP11, MMP12, MMP13, MMP14, MMP15, MMP19, MMP2, MMP21, MMP24, MMP26, MMP28, MMP3, MMP7, MMP9, MRC2, MST1, MST1R, MTA1, MTAP, MTDH, MTOR, MTUS1, MUC1, MUC5AC, MYC,
NANOG, NCOA3, NDUFS3, NEWENTRY, NF2, NFKB1, NHERF1, NME1, NMU, NODAL, NOS2, NOTCH1, NR1H3, NRP1, NRP2, NSD3, NTN1, NTRK1, NTRK2, NUCLEOLIN, P2RX7, PAEP, PAK1, PAK4, PARVA,
PAX3, PDCD4, PDPN, PEA15, PEBP1, PFDN4, PFN1, PIBF1, PIK3CA, PIK3CB, PIK3CG, PLAU, PLAUR, PLD1, PLD2, PLEC, PLG, PLK1, PLXNB1, POLG2, POSTN, POU3F2, POU5F1, PPARG, PPFIBP2,
PPM1A, PPM1D, PPM1F, PPP1R13L, PRKCD, PRKD1, PROM1, PSCA, PSMB9, PTAFR, PTEN, PTGS2, PTHLH, PTK2, PTK2B, PTK7, PTP4A3, PTPN11, PTPN13, PTPRJ, PTTG1, PVR, PXN, RAB17, RAC1,
RAP1B, RECK, REG1A, REG4, REL, RELA, RELN, RHOA, RHOC, RLN2, RND3, ROCK1, RPS6KB1, RUNX2, RXFP2, RXRG, S100A10, S100A14, S100A4, S100A8, S100A9, S1PR3, SCN5A, SDC1, SDHB,
SEMA3A, SEMA3C, SEMA4D, SEMA5A, SERPINB5, SERPINE1, SERPINF1, SHH, SIGLEC6, SIM2, SIRT2, SKP2, SLC16A1, SLC16A4, SLC2A1, SLC9A1, SLC9A3, SMAD1, SMAD3, SMAD4, SMO, SNAI1, SNAI2, SNW1, SOX2,
SP1, SPARC, SPARCL1, SPHK1, SPINT1, SPP1, SPRY4, SRC, ST6GAL1, STAT3, STEAP1, STMN1, TAB1, TBX2, TBX3, TBXT, TCIRG1, TERT, TFPI2, TGFB1, TGFBR1, TGFBR2, TGFBR3, TGM2, THBS1,
TIAM1, TIMP1, TIMP2, TIMP3, TIMP4, TLR4, TM4SF5, TMSB4X, TNF, TNFSF10, TNS4, TP53, TP63, TRAF2, TRIO, TSC2, TSPAN8, TWIST1, TYMP, UBE2I, VANGL1, VCAN, VEGFA, VEGFC, VEGFD,
VHL, VIM, WASF3, WNT5A, XRCC3, YBX1, YY1, ZEB1, ZYX

Gene list: invasiveness
